SB 216763
Homo sapiens, DGIdb

Targets (14):
- APEX1 (apurinic/apyrimidinic endodeoxyribonuclease 1): DTC
- APOBEC3F (apolipoprotein B mRNA editing enzyme catalytic subunit 3F): DTC
- APOBEC3G (apolipoprotein B mRNA editing enzyme catalytic subunit 3G): DTC
- CYP1A2 (cytochrome P450 family 1 subfamily A member 2): DTC
- CYP2C19 (cytochrome P450 family 2 subfamily C member 19): DTC
- CYP2C9 (cytochrome P450 family 2 subfamily C member 9): DTC
- CYP3A4 (cytochrome P450 family 3 subfamily A member 4): DTC
- DRD1 (dopamine receptor D1): DTC
- GSK3A (glycogen synthase kinase 3 alpha): inhibitor; GuideToPharmacology
- GSK3B (glycogen synthase kinase 3 beta): inhibitor; DTC, GuideToPharmacology
- KCNH2 (potassium voltage-gated channel subfamily H member 2): DTC
- PAX8 (paired box 8): DTC
- RAPGEF4 (Rap guanine nucleotide exchange factor 4): DTC
- USP1 (ubiquitin specific peptidase 1): DTC
